Ziziphus mauritiana: curated Gene Ontology annotations
Source: UniProt-GOA
Evidence codes: IC inferred by curator; IDA direct assay

extracellular region (cellular component, GO:0005576)
- Q2VST0 (Endochitinase Ziz m 1.0101): located in, IDA PMID:16122801

endochitinase activity (molecular function, GO:0008843)
- Q2VST0: enables, IDA PMID:16122801

amino sugar metabolic process (biological process, GO:0006040)
- Q2VST0: involved in, IDA PMID:16122801

chitin catabolic process (biological process, GO:0006032)
- Q2VST0: involved in, IDA PMID:16122801

defense response to fungus (biological process, GO:0050832)
- Q2VST0: involved in, IC PMID:16122801
